# inosine 5'-phosphate degradation

Organism: Homo sapiens
Source: Biocyc, Enrichment Map gene sets

Genes (6):
- NT5C2 (5'-nucleotidase, cytosolic II)
- XDH (xanthine dehydrogenase)
- PNP (purine nucleoside phosphorylase)
- IMPDH1 (inosine monophosphate dehydrogenase 1)
- NT5E (5'-nucleotidase ecto)
- IMPDH2 (inosine monophosphate dehydrogenase 2)

Identifier: PWY-5695
